Gene set: 'de novo' posttranslational protein folding
Species: Homo sapiens
Database: Harmonizome dataset GO Biological Process Annotations 2015
Description: The process of assisting in the correct noncovalent folding of newly formed polypeptides or folding intermediates of polypeptides that have exited the ribosome and/or have been stabilized and transferred by other chaperone proteins. This process could involve several cycles of ATP hydrolysis. (Gene Ontology, GO_0051084)
Link: http://amigo.geneontology.org/amigo/term/GO:0051084
Set type: biological process

Genes (46):
- SELENOF (selenoprotein F)
- CCT4 (chaperonin containing TCP1 subunit 4)
- PFDN2 (prefoldin subunit 2)
- CCT6A (chaperonin containing TCP1 subunit 6A)
- CCT5 (chaperonin containing TCP1 subunit 5)
- TUBA1C (tubulin alpha 1c)
- CHCHD4 (coiled-coil-helix-coiled-coil-helix domain containing 4)
- TUBB4A (tubulin beta 4A class IVa)
- TOR3A (torsin family 3 member A)
- PFDN4 (prefoldin subunit 4)
- PFDN5 (prefoldin subunit 5)
- TUBB1 (tubulin beta 1 class VI)
- PFDN1 (prefoldin subunit 1)
- ENTPD5 (ectonucleoside triphosphate diphosphohydrolase 5)
- DNAJB1 (DnaJ heat shock protein family (Hsp40) member B1)
- TOR4A (torsin family 4 member A)
- TBCB (tubulin folding cofactor B)
- CD74 (CD74 molecule)
- TOR2A (torsin family 2 member A)
- TUBB2B (tubulin beta 2B class IIb)
- ERO1A (endoplasmic reticulum oxidoreductase 1 alpha)
- CCT7 (chaperonin containing TCP1 subunit 7)
- TCP1 (t-complex 1)
- CCT8 (chaperonin containing TCP1 subunit 8)
- TOR1B (torsin family 1 member B)
- VBP1 (VHL binding protein 1)
- CCT3 (chaperonin containing TCP1 subunit 3)
- TUBB2A (tubulin beta 2A class IIa)
- ACTB (actin beta)
- TUBB4B (tubulin beta 4B class IVb)
- CCT2 (chaperonin containing TCP1 subunit 2)
- TUBB3 (tubulin beta 3 class III)
- TBCE (tubulin folding cofactor E)
- TBCC (tubulin folding cofactor C)
- TOR1A (torsin family 1 member A)
- HSPH1 (heat shock protein family H (Hsp110) member 1)
- TUBB6 (tubulin beta 6 class V)
- SPHK1 (sphingosine kinase 1)
- TUBA1A (tubulin alpha 1a)
- UGGT1 (UDP-glucose glycoprotein glucosyltransferase 1)
- TBCD (tubulin folding cofactor D)
- TUBA1B (tubulin alpha 1b)
- PFDN6 (prefoldin subunit 6)
- TUBA4A (tubulin alpha 4a)
- TBCA (tubulin folding cofactor A)
- HSPA8 (heat shock protein family A (Hsp70) member 8)
